GO term: protein adenylylation
Species: Xenopus tropicalis
Database: Gene Ontology annotations
Description: The addition of an adenylyl group (adenosine 5'-monophosphate; AMP) to a protein amino acid.
Identifier: GO:0018117
Synonyms: protein adenylation; protein amino acid adenylylation; protein AMPylation
Parent terms: is a protein nucleotidylation
Aspect: biological process
Evidence codes: IBA biological aspect of ancestor; ISS sequence or structural similarity

Genes annotated directly (1):
- ficd (FIC domain containing): acts upstream of or within, ISS | involved in, IBA
